# cholesterol binding

Organism: Rattus norvegicus
Source: Gene Ontology annotations
Aspect: molecular function
Evidence codes: IBA biological aspect of ancestor; IDA direct assay; IEA electronic annotation; ISO sequence orthology; ISS sequence or structural similarity

Binding to cholesterol (cholest-5-en-3-beta-ol); the principal sterol of vertebrates and the precursor of many steroids, including bile acids and steroid hormones.

Genes annotated directly (13):
- Gramd1a (GRAM domain containing 1A): enables, ISS; IBA; IEA; ISO
- Npc1 (NPC intracellular cholesterol transporter 1): enables, IBA
- Stard4 (StAR-related lipid transfer domain containing 4): enables, IEA; IBA; ISO
- Crp (C-reactive protein): enables, IDA PMID:15766555
- Erlin1 (ER lipid raft associated 1): enables, IBA; IEA; ISO
- Star (steroidogenic acute regulatory protein): enables, IEA; IBA; ISO
- Osbpl10 (oxysterol binding protein-like 10): enables, IBA; IEA; ISO
- Apod (apolipoprotein D): enables, ISS; IBA; ISO
- Prom2 (prominin 2): enables, IDA PMID:17109118
- Osbpl8 (oxysterol binding protein-like 8): enables, IBA; IEA; ISO
- Tmem97 (transmembrane protein 97): enables, ISS
- Sting1 (stimulator of interferon response cGAMP interactor 1): enables, ISS; IEA; ISO
- Soat1 (sterol O-acyltransferase 1): enables, ISS; IBA; ISO

Genes annotated directly: enables, IBA; ISO (4):
- Soat2 (sterol O-acyltransferase 2)
- Osbpl1a (oxysterol binding protein-like 1A)
- Stard5 (StAR-related lipid transfer domain containing 5)
- Npc1l1 (NPC1 like intracellular cholesterol transporter 1)

Genes annotated directly: enables, IEA; ISO (13):
Gpr155, Gramd1b, Gramd1c, Nfe2l1, Npc2, Osbp2, Osbpl2, Osbpl5, Pmp2, Stard3, Stard3nl, Sult2b1, Tspo2

Genes annotated directly: enables, ISO (13):
Anxa6, Apoa1, Apoa2, Fabp1, Minar2, Osbpl3, Osbpl7, Ptch1, Scarb2, Scp2, Sidt1, Syp, Vdac1

Genes annotated directly: enables, ISS; ISO (5):
- Cd81 (Cd81 molecule)
- Ninj2 (ninjurin 2)
- Slc38a9 (solute carrier family 38, member 9)
- Smo (smoothened, frizzled class receptor)
- Vdac2 (voltage-dependent anion channel 2)

Identifier: GO:0015485
Parent terms: is a sterol binding; is a alcohol binding
